FAD binding
Macaca mulatta, Gene Ontology annotations

Binding to the oxidized form, FAD, of flavin-adenine dinucleotide, the coenzyme or the prosthetic group of various flavoprotein oxidoreductase enzymes.

Identifier: GO:0071949
Synonyms: oxidized flavin adenine dinucleotide binding; oxidized flavine-adenine dinucleotide binding
Parent terms: is a flavin adenine dinucleotide binding
Aspect: molecular function
Evidence codes: IBA biological aspect of ancestor; IEA electronic annotation

Genes annotated directly (4):
- CRY2 (cryptochrome circadian regulator 2): enables, IBA; IEA
- AIFM1 (apoptosis inducing factor mitochondria associated 1): enables, IBA; IEA
- MMACHC (metabolism of cobalamin associated C): enables, IBA; IEA
- CYB5R3 (cytochrome b5 reductase 3): enables, IEA; IBA

Genes annotated directly: enables, IEA (32):
- NQO2 (N-ribosyldihydronicotinamide:quinone dehydrogenase 2)
- ACOX1 (acyl-CoA oxidase 1)
- MICAL2 (microtubule associated monooxygenase, calponin and LIM domain containing 2)
- DHCR24 (24-dehydrocholesterol reductase)
- KDM1B (lysine demethylase 1B)
- ACOX2 (acyl-CoA oxidase 2)
- AOX1 (aldehyde oxidase 1)
- NDOR1 (NADPH dependent diflavin oxidoreductase 1)
- AOX4 (aldehyde oxidase 4)
- MICAL1 (microtubule associated monooxygenase, calponin and LIM domain containing 1)
- LDHD (lactate dehydrogenase D)
- TXNRD1 (thioredoxin reductase 1)
- DAO (D-amino acid oxidase)
- PCYOX1 (prenylcysteine oxidase 1)
- MICAL3 (microtubule associated monooxygenase, calponin and LIM domain containing 3)
- AOX2 (aldehyde oxidase 2)
- QSOX1 (quiescin sulfhydryl oxidase 1)
- AGPS (alkylglycerone phosphate synthase)
- KMO (kynurenine 3-monooxygenase)
- DUOX1 (dual oxidase 1)
- SQLE (squalene epoxidase)
- D2HGDH (D-2-hydroxyglutarate dehydrogenase)
- ACOX3 (acyl-CoA oxidase 3, pristanoyl)
- ERO1A (endoplasmic reticulum oxidoreductase 1 alpha)
- DDO (D-aspartate oxidase)
- CYBB (cytochrome b-245 beta chain)
- STEAP4 (STEAP4 metalloreductase)
- COQ6 (coenzyme Q6, monooxygenase)
- MTRR (5-methyltetrahydrofolate-homocysteine methyltransferase reductase)
- XDH (xanthine dehydrogenase)
- ERO1B (endoplasmic reticulum oxidoreductase 1 beta)
- STEAP3 (STEAP3 metalloreductase)

Genes annotated directly: enables, IBA (6):
SQOR CYB5R1 CRY1 PRODH2 MTHFR CYB5R2
